FBXO11
Homo sapiens, miEAA, NPInter precursor

microRNAs (7):
hsa-mir-122, hsa-mir-137, hsa-mir-320a, hsa-mir-411, hsa-mir-421, hsa-mir-448, hsa-mir-6807
